Organism: Homo sapiens
Source: Enrichr library PFOCR Pathways 2023
Set type: genes read from a pathway figure of a published paper
Resource: https://pfocr.wikipathways.org/

Genes (10):
DNM1L, FIS1, MFN1, MFN2, NFE2L2, NRF1, OPA1, PINK1, PPARGC1A, TFAM

Gene list: PMC6283278 F1
Study: PMC6283278
